Organism: Homo sapiens
Source: ChEA3 tissue library, urinary
Content: genes co-expressed with the factor in samples of this tissue

Co-expressed genes (300):
METTL18 MPHOSPH10 C2orf76 TTC32 LRRFIP1P1 UNC50 ORMDL1 HELQ RBM34 TRMT61B IFT54 RWDD3 CWC22 PIGC KRCC1 PDCD10 SNX4 MRFAP1L1 METTL5 AIMP1 MYNN NPY5R GORAB TRMT10A OSBPL11
CFAP36 ELOCP19 MTIF2 LRRC39 NOAZFP UBXN4 TAF13 WDR53 MRPS14 TRAM1L1 RDH14 ARL14EP RP11-80H18.3 RP4-657E11.10 MTATP8P1 COMMD2 RP11-203F10.6 RP11-366M4.11 PJVK PFN4 TIGD4 UTP3 IWS1 RP11-341N2.5 C1orf50
RMP64 PRPF38B MRPL47 MRPL1 MIER1 MAP10 IL18R1 NFU1 NSL1 UBA3 ARFIP1 RP11-390G14.1 ZBBX SERBP1P5 RP5-1056L3.3 ZBED11 CISD2 RXFP1 ACKR4 RP11-731J8.1 RP11-244H3.4 AC066615.1 GCA GOLIM4 MRPS22
POLR3GL ASTE1 TRMT13 PPIG TSLIG2 RP5-1052I5.2 CALM2 RP11-739N20.3 RP11-272L13.4 CDC73 AZI2 SDAD1 RP11-562I5.1 RGS18 PTGES3P2 AC016577.1 NAP1L4P1 C1D CCDC121 CHMP2B HMGB1P31 GTF2B RP11-334A14.2 AC006335.11 SVBP
RPS3AP12 TRIM60P14 OCIAD1 RP11-157F20.1 C1orf54 SYF2 RP11-142L1.3 LYG2 SMIM20 DNAJC19 FAM204BP GDI2P2 RP11-343H5.4 HSPA8P19 HNRNPDLP2 CDKL2 MTND5P16 CIRSR CBX5P1 ZFP69 RP4-700A9.1 RP1-206D15.5 NDUFB4P1 MTND4P23 AC008074.5
FCF1P2 PDCL3 AC108868.3 PHOSPHO2 GAPDHP33 YBX1P3 RP11-392O18.2 CIR1P2 MTND2P23 AC068724.1 RP11-384A12.1 RP11-568K15.2 RP11-231E6.3 GMCL1P2 CEBPZ VPS26BP1 RPS26P21 SLC30A9 RTN4 MTND5P5 RP11-588L15.1 LRRIQ3 AASDH MTND5P25 HTR5BP
RP11-20O24.4 AL132640.1 CFAP57 HMGB1P3 NPM1P39 RP11-580P21.1 AC021106.1 C1GALT1C1L TXNP6 ARL13B CETN4P RP11-382D8.3 KLHL2P1 TMPRSS11CP HESX1 BTBD8 DUTP1 AC007919.19 MTND3P10 RP11-111H13.1 AC018892.3 RP11-420C9.1 RP11-55C6.1 GAPDHP27 SETP12
PABPC1P7 RP11-568G11.4 CD1E GTF2A1L MTCO1P46 DPRXP1 RP4-635A23.4 RABL3 RP11-453E17.4 ODR4 RP11-115M14.1 MTND2P14 AC140076.1 DNAJC19P5 ZNF35 SCOC AC006994.3 FTH1P3 GLRX2 RP11-311B14.1 RPL23AP40 AC010733.5 CCDC181 FAM177B AURKAP1
HMGN1P8 TBCAP3 RP11-134N8.2 RP11-359I18.1 RP11-478C1.8 COPS8P2 CALR4P ZNF501 MSTN RP11-690I21.1 AC019097.7 ARLN AC006427.2 RP11-386I14.3 RP11-529H22.1 HSPE1P25 KLHL20 RP11-378J18.6 ATF6 VPS26AP1 CIAO2AP2 RP11-301G23.1 AC074367.1 NPM1P41 RPS26P15
COA5 MTAPP2 RP11-537I16.2 VRK2 AC009237.2 CEP63 HSPA8P18 AC019070.1 HSPE1P19 RP11-20I20.1 AGGF1P3 DYNLT2B RPL21P32 TAFA1 EIF2S2P2 IFTAP RP11-333E13.2 RP11-365D23.4 PDCL3P4 GAPDHP49 LAMTOR5P1 GAPDHP32 RP11-488L18.6 RP11-592P9.3 SELENOF
TPM3P7 NUDT17 RP11-102M11.1 ANP32E AC009302.2 HNRNPA1P66 TBCAP2 HSD3BP3 RPL21P23 UBA5 RP11-182I10.2 DEFB122 HSPE1P13 EEF1B2P7 STX19 PPP1R8P1 MIX23P3 AC090960.1 LRRC53 RP11-50D9.4 KCTD8 AGGF1P10 RP11-206F17.2 RPL5P4 RP11-216N14.7
PLSCR2 MYOZ2 RP11-1008M1.1 FCF1P7 RP11-551G24.2 AC006994.1 RPL14P3 MORF4L1P1 ATP6V0E1P2 EIF2S2P5 AC069063.2 MTND2P29 FTH1P20 RP11-641C17.2 METTL15P1 PTTG2 RP11-537E18.1 RP11-4K3__A.3 ETAA1 PPCS TANK LARP1B CH17-13I23.1 TSEN15P2 RLIMP2

Transcription factor: MBD4 (methyl-CpG binding domain 4, DNA glycosylase)
